short-chain fatty acid catabolic process
Macaca mulatta, Gene Ontology annotations

The chemical reactions and pathways resulting in the breakdown of a short-chain fatty acid. A short-chain fatty acid has an aliphatic tail containing fewer than 6 carbons.

Identifier: GO:0019626
Synonyms: short-chain fatty acid breakdown; short-chain fatty acid catabolism; short-chain fatty acid degradation
Parent terms: is a fatty acid catabolic process; is a short-chain fatty acid metabolic process
Child terms with annotated genes: butyrate catabolic process (1)
Aspect: biological process
Evidence codes: IBA biological aspect of ancestor

Genes annotated directly (1):
- LOC699486 (liver carboxylesterase 1): involved in, IBA

Further genes annotated to more specific terms (1):
- ACADS (acyl-CoA dehydrogenase short chain)
